Organism: Mus musculus
Source: Enrichr library MGI Mammalian Phenotype Level 4 2024
Set type: genes associated with a phenotype
Resource: http://www.informatics.jax.org/

Genes (24):
Parva, Gas2l3, Aldh1a2, Speg, Pparg, Wdfy3, Myh10, Ryr2, Slc8a1, Sptbn1, Prickle1, Shroom3, Mb, Hspb7, Tsc1, Hexim1, Foxm1, Ncoa6, Adgrg6, Hsp90b1, Daam1, Zdhhc16, Pip5k1c, Lmod2

Gene set: Abnormal Fetal Cardiomyocyte Morphology MP:0008788
